Organism: Homo sapiens
Source: Harmonizome dataset PFOCR Pathway Figure Associations 2023
Set type: pathway

Genes (7):
TNF, FOS, MYD88, TRAF6, JUN, CD40, RELB

Gene set: PMC1175050__F1
NFKB pathway regulates inflammation, dendritic cell (DC) development and function, and thymic selection and regulatory T cell production (Pathway Figure Optical Character Recognition, )
Study: PMC1175050
Link: https://pfocr.wikipathways.org/figures/PMC1175050__F1.html
